Organism: Homo sapiens
Source: GenCC gene-disease validity submissions

Genes (1):
- KMT2E (lysine methyltransferase 2E (inactive)): moderate (autosomal dominant, Ambry Genetics); strong (autosomal dominant, Illumina) PMID:3107989 PMID:22031440; strong (autosomal dominant, Labcorp Genetics (formerly Invitae)) PMID:31079897 PMID:33111303; definitive (autosomal dominant, G2P) PMID:31079897 PMID:34321323; 1 more

Disease: O'Donnell-Luria-Rodan syndrome
Identifier: MONDO:0032793
